# mRNA base-pairing translational repressor activity (GO:1903231)

Organism: Homo sapiens
Source: miEAA, GO Annotations indirect mature

microRNAs (1):
hsa-miR-335-5p
